Presbytis melalophos: curated Gene Ontology annotations
Source: UniProt-GOA
Evidence codes: ISS sequence or structural similarity

CCR6 chemokine receptor binding (molecular function, GO:0031731)
- DEFB1 (Beta-defensin 1): enables, ISS

NADH dehydrogenase (ubiquinone) activity (molecular function, GO:0008137)
- MT-ND4L (NADH-ubiquinone oxidoreductase chain 4L): enables, ISS

identical protein binding (molecular function, GO:0042802)
- DEFB1: enables, ISS

extracellular region (cellular component, GO:0005576)
- DEFB1: located in, ISS

membrane (cellular component, GO:0016020)
- DEFB1: located in, ISS

microvesicle (cellular component, GO:1990742)
- DEFB1: located in, ISS

mitochondrial inner membrane (cellular component, GO:0005743)
- MT-ND4L: located in, ISS

respiratory chain complex I (cellular component, GO:0045271)
- MT-ND4L: part of, ISS

sperm midpiece (cellular component, GO:0097225)
- DEFB1: located in, ISS

calcium-mediated signaling (biological process, GO:0019722)
- DEFB1: involved in, ISS

defense response to Gram-negative bacterium (biological process, GO:0050829)
- DEFB1: involved in, ISS

defense response to Gram-positive bacterium (biological process, GO:0050830)
- DEFB1: involved in, ISS

positive regulation of flagellated sperm motility involved in capacitation (biological process, GO:0060474)
- DEFB1: involved in, ISS
